Transcription factor: ZNF836 (zinc finger protein 836)
Species: Homo sapiens
Database: ChEA3 tissue library, adipose
Content: genes co-expressed with the factor in samples of this tissue

Co-expressed genes (300):
RSRC1, ZNF284, TIAL1, ZNF527, SPATA17, CNKSR2, ZNF66, DCLRE1C, CTD-2062F14.2, SPATA4, PCDHB1, GPR35, RP11-43P5.1, UBTFL9, ZNF333, AC091493.1, SLX4IP, GJD2, BCDIN3D, ZNF100, RP11-628J14.1, B3GAT2, RP4-569D19.5, ERCC4, RPS3AP46,
CDC42SE1, PCNX2, HMGN1P14, PAK3, RPGRIP1, RAD51C, CELF5, RPS2P45, ZNF578, RP11-473P24.2, GBP1P1, GPATCH2, RP11-93O17.2, FAM76A, GRM3, FGF18, ELAVL3, CELF4, KIAA1210, GPR85, SLC30A7, MS4A10, RP11-334E6.2, CYCSP35, FAM234B,
PPM1N, KCNJ3, LANCL3, SHOX, ZNF546, CDKL1, SLC60A2P1, LLNLF-187D8.1, MARVELD3, CD47, TOX4, ZNF280B, RAD52, SDC3, ZNG1E, PGBD4, RIPPLY3, MIA2, CFAP157, RNASEH2B, FGF8, RP11-350G24.2, HNF1B, ZNF652, LRRC37A,
STK31, KBTBD7, PCDHB9, NMD3, ALG14, RBM41, RP11-480O10.2, TRIM72, STRIP2, ZNF268, MIR1915HG, SLITRK5, CACNA1A, SCYL3, C16orf54, MPZL3, PRRT2, SHISA2, PPIL6, EMX2, CCR4, INTS6, PIGX, COA6, ZNF70,
ZBTB20, KCNMB4, SRSF6, SLC25A48, KXD1, EFR3B, CD3G, CPNE5, GRIN2A, DPP6, CCNI2, MMACHC, SYCP3, ASB15, SUZ12P1, DNMT3A, WNT3, AFMID, MYOG, BTBD9, HDAC9, MYO15A, SAMD12, LRRC4C, SYT14,
SLC41A2, RP11-38O23.4, CPEB1, HACE1, BROX, AC000367.1, ADH6, SLC26A4, GDPGP1, PCSK6, CTSLP2, SYT12, RP5-994D16.11, VRK3, VDAC1P8, CDH7, ANKS1B, AC073055.2, ADNP, PARD6B, MYO3B, PITX1, ZNF688, ZNF414, SLC15A1,
MARVELD2, CTD-2369P2.10, U2AF1L4, PPIAL4G, ZNF570, SENP2, ADRB1, DPF3, PIAS2, TTC39C, HAUS5, WDR36, RUNX3, TRIM38, SERAC1, SKIDA1, SCUBE1, NTNG1, KAT7, HEPACAM, ZDHHC2, GABBR2, RP11-354K4.1, MIMS1, IFT88,
FBXO21, MEMO1, TMEM144, SHROOM1, CNR2, GINS4, AMER3, KAT8, METTL2A, FAM110B, TNFSF13B, CEP41, PDGFA, OSBPL6, SULT1A1, TIMM50, STAG2, ANK3, RND2, ACVR2A, KCNMB1, TRIM59, MOGAT3, ZSWIM1, TBR1,
TBC1D7, FMR1, DCUN1D3, MS4A2, MTHFD2P1, FBXL17, DR1, RIC3, HINFP, METTL9, PRCP, NPAS3, PTGIR, MAFF, LRRC69, MRPS23, STX3, CEBPZOS, PCDH17, RP11-217O12.1, TNFRSF13C, CYP1A2, NUDT6, FAM110D, CHST5,
NHLRC2, OCLN, SLC3A1, TRIM41, ZNF286B, ARL4A, MIXL1, RAB12, IL5RA, PDE11A, ONECUT2, PRKN, EYA1, ARID3A, CD226, ICA1L, EFCAB11, PXMP4, WDR31, RP11-113I24.1, NPFFR1, NCALD, CENPQ, ACVR2B, SRCIN1,
EGLN3, GCNT4, ETFBKMT, ARHGAP44, PLEKHA3, BMPR1B, MYO9A, NCAM1, PDZD7, RP11-229P13.2, APOBEC3D, EPPK1, PIGR, CNNM2, CDIN1, RP11-617J18.1, ZNF506, SLC14A1, HSPA1B, MIR9-1HG, KLLN, DNASE1, SFI1, PLCE1, HAUS3,
RBM23, PPARA, PHIP, AL513523.1, AL513523.2, MON1B, GPR157, RP11-503N18.5, PRRG3, RAP2C, SLC17A8, PAX1, FOXP2, FANK1, EEF1A1P14, RAD54L2, RFC3, BTBD7P1, RGS9, SRGAP2B, ASAP1, GCM1, USF1, CACNG2, COMMD4
